Gene set: protein complex (part 2 of 2)
Species: Homo sapiens
Database: Harmonizome dataset GO Cellular Component Annotations 2015
Description: Any macromolecular complex composed (only) of two or more polypeptide subunits along with any covalently attached molecules (such as lipid anchors or oligosaccharide) or non-protein prosthetic groups (such as nucleotides or metal ions). Prosthetic group in this context refers to a tightly bound cofactor. The component polypeptide subunits may be identical. (Gene Ontology, GO_0043234)
Link: http://amigo.geneontology.org/amigo/term/GO:0043234
Set type: cellular component

Genes, continued:
DNM3, PFKL, IQGAP1, SCN4B, NKD1, PKD2, CR1L, FANCC, MLH3, LARP1, GTF2H4, MED23, TLK2, ORC5, KDM2B, RBBP7, SPACA9, MYH2, KRT73, TRIP6, STX7, MAD2L2, LRP1B, COL6A2, TNNI3,
KRT2, BAHD1, SUPT20H, TCF12, CDK5RAP2, FTL, FERMT1, FBXO4, PPARG, PANK1, MCM6, UBXN7, AP1M1, ATP6V0A4, MICU1, SSR4, HP, FERMT3, SKIC8, GJA3, GNAO1, CPT1C, KIF21A, ACTR1A, RAB7A,
CACNA1E, MACROH2A1, NCOR2, EIF4E1B, MECOM, PRDX3, C1QTNF8, PRPH, NLRP1, UBE2N, SKIC2, CCT6B, UPF2, STX19, BTBD1, WDR3, ERC1, SUPT3H, CENPW, VPS37B, AEBP2, HSPB1, PIWIL1, TSLIG3B, KCTD16,
MBL2, DBNL, AR, IFT27, RLIM, APOE, ARID4A, PPP2R2D, CCND3, GLRB, FCN3, TRIM40, LOC100996750, SREBF1, STAP1, SYNE4, KRTAP22-1, FGF13, POU3F1, ITGA8, CACNG3, COPS4, RING1, EIF3K, STX18,
UVRAG, STMN1, ABAT, KXD1, DCAF11, TBL1Y, KCNJ14, LAMB2, JADE2, KRT9, SNTB2, PSEN1, HDAC8, NSL1, AQP4, SLC25A5, ERBB3, AHSP, PRKAB1, POLDIP3, SNAP23, MT-CO3, KRTAP19-6, ACTR3, KIF7,
HDAC5, MICU2, HSF1, SOX18, CFAP263, NPR1, CD79A, ITGAE, C1QTNF5, CFLAR, SEC31B, CRX, MAP3K11, BIN2, SNW1, RTCB, SEPTIN12, GNGT1, NUP98, DNAJA1, IFNLR1, IFT80, VTI1A, PPP1R10, GNG3,
SEPTIN7, AP3D1, ULK1, PSMD12, UPF3B, KRTAP19-2, EPC1, TNNI1, TLR4, PARD6G, TNNT2, OSGEP, CBX2, PFDN4, FBXW11, XPO1, SOX4, PSEN2, GABRA5, MYC, GABRB1, RGP1, GLI3, TAF6, SCNN1G,
ANKRD1, MT-ATP6, CNTN2, MYL1, CASP5, SERPINA5, GNG5, PAM16, FOXH1, BIRC7, SERPINB6, KLHL3, FCN2, CD200R1, GABRD, ECT2, CD3G, MZT1, CACNA2D4, ATP6V1G1, ARPC3, KRT86, KNSTRN, FLT4, PFKM,
PLA2R1, GJA8, EPC2, ATP5MGL, EYA3, NDE1, DCAF6, FANCL, TFDP1, KRT24, KCNB1, KCNA10, EXOSC2, H2BC18, P4HB, SOX15, LRP5, STT3B, SENP3, GMPR, PBX2, NAA35, CTNNBL1, TUBB1, KARS1,
RAMP2, SMC1A, HES6, TBC1D5, BMAL1, HLA-DOA, TRADD, ORC2, TPGS2, LDLR, MX2, RAN, PSMA4, RIC1, RIPK2, LAMB1, APPL2, VAMP8, ABI1, BIRC3, DLG3, MPP7, HOOK3, ABCB6, CACNG8,
BBS7, COL13A1, ZNF224, COPS8, SVIL, DTL, GPAA1, B9D1, NUP205, B2M, USP14, REEP3, ACR, WHRN, CD40, KCTD8, IRAK3, HAX1, SPC24, POLR2I, EIF2A, MYF5, GAS2, DNM1, SIGLEC15,
SPECC1L, OLR1, CEBPB, CAVIN1, KCNJ1, GTF3C5, ATP6V1D, NCKAP1, TEKT2, PCGF3, KCNQ5, RAD50, FBXO15, JADE1, CAPZA2, PRKN, NOC4L, ITGAL, GTF2H3, LOXL4, JPH1, H2BC3, KAT5, RSPH4A, THEMIS,
GRIK5, PANX1, SEC24D, GGA2, FLOT2, NICN1, NOXA1, TAF13, GCH1, FAF2, NDUFA9, TADA3, ATP5MF, INTS7, SDC1, CACNA1A, EMC10, TAOK2, MED12, SPTLC3, RHOQ, PDSS1, ATP1B1, PATJ, C1QTNF7,
CTDP1, TNP2, KRTAP10-11, EIF3D, PRPSAP2, ITGA11, TNNT3, PSMB9, BCL2L1, SALL1, KCNA7, INSR, AP1S2, CLASP2, NKX2-5, CDKN1A, MYO15A, DNAH3, GATA4, MED31, E2F7, PPARGC1B, DPM3, DEPDC1, CLTCL1,
ILK, DPM2, MYO7B, SCNN1B, ATP5ME, MAP1LC3C, NECAP2, WASHC1, VMA21, TSPAN17, INA, EML6, KLRC2, PRM1, PSMD4, AP3S2, INSRR, KLHL12, SIRT2, POLR1B, CACNG5, FZR1, PSMD2, ATP5MC1, AP2M1,
SNX5, NUP85, TRAPPC4, PICALM, RNF7, GM2A, B9D2, COLEC11, SMAD2, FKBP1B, ING2, DCAF5, DPYSL3, CENPK, VPS37A, MAD2L1, GABARAP, TNNI2, CACNA1F, ZSWIM7, NUF2, WASF1, TRAF5, NUP188, DES,
PLXNA4, KCNMB4, GABRA6, ADIPOQ, CLTB, H2BC15, RGS19, VWC2L, APCS, CENPT, ITGB2, MPHOSPH6, POLR3H, SCRIB, ARPC2, SLC10A2, NXF3, LRP1, AQP2, KRTAP5-1, CECR2, IPO5, EPS8, NRP1, TAF8,
RBL2, TGFBR2, LMO4, DYNLT2, STK11, WASHC5, IFT70A, SRCAP, ABCB8, NDUFV2, CARHSP1, MED9, CHRNB1, MEF2A, FBXO6, MOCS1, KRTAP16-1, H2BC14, PIGA, LRRC8A, ACVR2A, NOS1AP, ORAI1, GJC1, SMG6,
ROR1, MYL2, KIF19, AP5S1, COMMD1, GABRA4, MZT2A, KLHL21, ENY2, KRTAP19-4, GJD4, KRTAP19-8, SPTSSB, GRIN2C, CACNG2, CDKN1B, SHANK2, AMOT, NDUFB10, GFI1B, VDAC1, COXFA4, AP3S1, TTC8, FIGN,
DPF3, CIAO3, GFAP, CAMK2D, CHD5, SYNC, KRT78, CLCN2, KRT36, RFX3, CDK12, PALLD, SCARA3, EIF3CL, CACNB3, IL12A, CHMP4A, PDRG1, SHANK1, ZC3H11A, COL15A1, ZZZ3, SEPTIN9, KRTAP4-2, TMOD1,
KRTAP9-4, ARPC1A, KCNG1, NOTCH3, KCNT2, PRKACB, GATA2, CSNK1D, EXT2, COPB2, CTNNBIP1, GABRA1, TMEM102, DCAF4, MSH5, STX16, KLHL22, CACNG6, KIF16B, KRT76, ITGA3, ARL3, TGFBR3, SELENOS, SKA2,
BRPF1, TAS1R3, NPHS1, RNF2, LDB2, RAB3A, MAP7D1, CDK5R1, POLD3, HUS1B, SNRPG, CRHBP, CTU2, COPS6, GJB4, APBA1, TPM4, GNG10, KRT14, CASP12, SENP2, RNPS1, MBD3, RYR3, FBF1,
KIF5A, SOD1, SSPN, STX4, FAAP20, BIRC5, CLNS1A, PSME2, EIF6, PARK7, KRTAP10-2, PTPN20, RBBP5, AKAP9, RNH1, LBX1, P2RX2, MKS1, POLE, NUSAP1, KRT10, DNAJC3, TAF10, DMBX1, KLF4,
PSMB3, NDUFS1, CASQ2, CHMP2A, KDM1A, ARL6, PAN3, KCNE5, RNF111, FXYD3, C1QA, NAT16, ATP6V1G2, DVL1, SMARCB1, GABRQ, KIF21B, GABBR2, APAF1, DNAJC10, KRT72, KRT32, HOOK2, COLEC12, GDI1,
GPR62, CGN, MTTP, PSMD13, SMARCD2, KLHL25, KRTAP12-3, ITGAM, ASXL1, KRTAP4-4, IGF2BP1, ATP6V0D2, POLA2, KRT37, GNG13, ITGAX, CDC16, LIG4, ANO6, TUBB6, ATP5PO, AP1B1, COL6A6, ABCD4, ZPR1,
PIK3CA, HIRA, P2RX1, ATP6AP1, ERLIN1, GABRA3, KCNC2, MED11, STXBP5, NFRKB, PEX11G, PPP3CA, DIXDC1, ELL2, ITGB3BP, EML5, KCNC1, SPEN, POLE4, NR6A1, TAF5, NEDD4, DDIT3, PCNA, FAM110C,
LRRN3, TRAF3, EXOC2, NEURL2, KEAP1, TUBGCP3, YEATS2, SAE1, GRIK1, OOEP, LMO2, HDAC9, EIF4E, MAFB, RBP4, CTDNEP1, RYR1, POLR2A, ATP5F1E, NES, TIMM21, KRTAP2-2, SKIL, KRTAP10-12, MUSK,
H1-8, DYNC1H1, PRC1, CDH1, MAPRE1, SCIN, TEKT1, ANO2, YES1, KRTAP12-1, CUL1, MED16, KRTAP21-3, KRT84, NDUFB7, PPP2R2B, PPIF, SPCS1, KCNMB3, CLIP1, CPEB3, LOC102724334, COBL, SLITRK5, CAMSAP1,
NDUFAF1, HDGF, VPS33A, POLR3K, HLA-G, MCM2, KIF20B, NAA20, FGFR1, BRD4, FGL1, CACNA1H, PFDN1, LY96, POLR1G, TES, CACNG4, ASH2L, CSTF2, GLRA4, NR2E3, RPTOR, CAVIN3, NUP54, KCNF1,
KATNAL2, CENPF, SHROOM1, KMT2E, GABRA2, KIF1B, ATG13, SNU13, BLOC1S6, ATP5IF1, EIF2B4, TCTN2, MSH2, KRT19, KCTD12, CREG1, CNOT9, KRTAP19-1, PRKAG1, LAMA3, PSMB2, AP1S3, NABP1, SYNE1, INO80,
FAAP100, NELFB, GABARAPL1, PIGC, AP5Z1, RAD51D, TNNC2, NKX2-1, SNX6, TUBB4B, FADD, NCBP2, TSNARE1, GABRR3, PIGS, BABAM2, ASCC1, MYH8, NOL11, CENPA, FAM186B, KIF1C, ATP5PB, ACVR1, C1D,
GJB7, AAAS, NABP2, TADA2A, FAS, RBBP8, PTPN12, RRAGC, MED26, APOBEC3F, TTLL3, MED8, AFTPH, FN1, VPS33B, SNRPF, MDM2, ACTL6B, SCNN1A, RAE1, YWHAB, COL21A1, STOML2, E2F1, IRAK2,
SGO1, TOMM70, COPS3, GPER1, PPP2R5D, CHRNA9, TRAPPC5, NRP2, ARPC1B, PPP2R5C, CENPU, MTPN, SUN1, COL5A3, DCAF10, ARFGEF2, PIK3R1, BMF, DNAH11, ZNF217, ZEB1, PIGQ, SACM1L, DISC1, RASSF3,
SUMO1, TOMM20, EIF4H, OXA1L, NDUFA7, MAP3K13, CCNT1, HK3, E2F4, PIK3CB, SH3PXD2B, EIF2B5, SNTA1, NOD2, CATSPER3, STX8, TUBGCP5, TNFRSF1A, SAP30, TAF1A, HAND2, CTNNA1, KRTAP4-6, CDC73, WWC1,
TUBB2A, MZB1, H2AZ1, ALS2, TONSL, CCNQ, IFT88, DEAF1, H1-2, C1QL1, TRIM21, KRT13, MEN1, MID2, MYL6, ORC3, JCHAIN, SPATS2L, MT-CYB, SMARCA1, PATL1, LZTS2, POLE2, POLR1C, SCN10A,
EP300, STAU1, NCKIPSD, HLA-DMB, NDC80, CYBB, EEF1A1, KIF26B, PPP1R12A, POLR2M, TRAPPC1, ULK2, FOXF1, EIF3A, DPF1, NOX1, ENO1, H3-4, CENPM, CTBP2, ATP6V0A2, AHCTF1, COL25A1, EMILIN2, BRPF3,
PI4K2A, SPP2, SMC5, MYL5, POLR3GL, CNTF, CUL5, PAF1, PHF20, CEP97, COL1A1, CD2AP, CCNH, EMC1, ITGA2, COG1, SUDS3, SCP2, ELOB, DAD1, AP1M2, NR0B2, SIN3B, DAXX, DCAF13,
PRELID1, ACTN4, CCT6A, TAL1, RFFL, RFTN1, TEKT5, JARID2, ZFPM1, TP53, TOPORS, SORBS1, SALL4, RNASEH2B, KRT82, DYNC1LI2, MCM4, NOTCH2, KDM6A, GABRG1, EIF3L, KCNA3, JPH3, TICAM1, MEP1A,
KCNN1, CCT2, VIPR1, STRA13, MYO16, ERLIN2, MAP1S, MAT2B, MYL12A, CKAP2, BACC1, MYOG, IKZF1, MYO1E, TNKS, HBG2, WDR6, NUP37, EML1, ZNF703, LMNB1, SGCA, FGB, TLR6, VPS26B,
MVB12B, DNAJC19, ARPC5, HDAC2, ATXN1, MED19, RUNX2, PIK3C2A, IL13RA1, GRM7, PPP1R3B, DCTN5, RAC1, TSHR, BTRC, GABRR1, PCGF1, KCNB2, RBX1, GABBR1, FCRL5, CEP76, DDB1, ELANE, PPP2R5B,
KRT25, ENO3, WIPI2, GRIN2B, RGS9, TAF5L, RYBP, KRT18, TCIRG1, TAF6L, CUL2, VAC14, HFE, C1QTNF6, IL6ST, TRIM55, AP1G1, CNTNAP2, VIM, PRPF19, KRTAP19-3, MAP2, H2BC1, GTF2H5, PSMA3,
COL8A2, PBRM1, KIF23, EXOC6B, SMARCA2, BPTF, TBCD, GAN, MAGED1, SWSAP1, STX6, HTRA2, FGG, KRTAP1-3, SFR1, NDC1, SMAD5, HOOK1, PSMD7, VPS54, MCUB, COL4A1, OSMR, TLR1, CAMK1G,
N4BP2L2, CNOT6L, NLRP3, PIP5K1A, KPNA1, CRBN, ITGB4, GTF2F1, PHF1, ATP5MC3, RPRD2, SNX17, TBPL1, MT-ATP8, BCCIP, VAMP2, GPR37L1, CACNA1D, KCNK1, CNGA3, ASF1B, HUS1, KRTAP4-5, GNB2, PARP1,
TRMT61A, CHMP1B, BCOR, IFNL1, WASF2, SMC2, SIRT1, NCF1, C7, KLHL13, HLA-DQB1, MED21, TBCA, ITGA9, NUP153, SKOR1, RAD51B, VPS72, RTRAF, CCNK, MCM9, AHRR, ATG12, PKD1L1, ATP2B4,
TCP11L1, MCM3, GNA15, EMC4, SLC26A6, GRAMD2B, PRKCI, GMPR2, FANCM, MAP3K7, SNX8, SCAMP5, SPTSSA, COL4A4, MEF2C, NETO2, WRN, MYBPH, PIK3R6, KRTCAP2, CNOT8, CHRNB4, PHF6, KIF9, HCK,
UTRN, CLTC, PSMB5, ITGA2B, NAA50, CDC23, COX4I2, NCK1, BRD8, ETF1, E2F8, FBXW7, ATP6V1E1, KRT40, INIP, AP4E1, RACGAP1, RAB11A, C1QTNF9B, COPA, DHTKD1, ATP1B4, ACTG1, HERPUD1, BAZ1A,
NEUROD1, RMDN1, ATP1B3, GATAD2A, SCN5A, RANGAP1, MCM7, ERN1, CD8A, GEMIN5, ATF3, GATA1, STX1A, ACTC1, UGT3A1, CHRNE, H2AC12, ARID5A, COL2A1, CACYBP, BRAP, DSCC1, POLR2B, LAMA2, NAA10,
ECSIT, MCOLN1, SH3PXD2A, CUL9, POLR1E, COL4A2, RAD1, ITGB1, ASF1A, HTT, TMEM231, RAD21L1, APP, NUP42, PPP2CB, HLA-F, GCHFR, RGS14, STX1B, TIMM17B, CLIC4, ING3, TTI1, GNG2, ADGRV1,
NAA16, TSPAN32, NDUFB1, MAP2K1, ST13, BMPR1B, SLC9A1, CBLL1, SUCLG1, STARD9, INTS11, GNAT2, HOXC10, PTK2B, GABRG3, ANAPC4, EIF4EBP1, DIPK2A, GABRE, ATP6V0C, MAP1B, FIGLA, PAXIP1, ICE2, VPS35,
TAF1D, ABT1, DDX20, SYNCRIP, DDX1, KCNC4, KRT5, SMARCA4, PYM1, PHC3, ATXN7L3, MALT1, VPS25, DYNLL2, IKBKB, SPTLC1, KIF20A, KRT85, GFI1, FBXW4, CASP10, POU3F2, DCAF17, CACNG7, PRPSAP1,
NCKAP1L, COL17A1, PDHA1, TRIM28, RFC3, INTS3, CCNC, ADD1, PKP4, SNRPB, NUP155, EXOC3L2, CTBP1, CALR, NDUFS6, NDUFS5, MED29, GRIN3A, HPS1, POLR2K, CDC37, TERF2, TBX5, CHD3, CPLX1,
CEP164, NLRC4, C1QTNF2, TEX14, XPA, BARX2, TOMM22, ATP6V0D1, FBXO2, GLRA2, H2BC26, EXOC4, KRTAP21-1, CPSF7, ERBB2, CCT4, MIB2, IPO7, KAT8, LCP1, GRIN1, ERN2, HEMK2, MED22, AICDA,
SETD1B, CHD6, KCNG4, KCNS1, BASP1, IGF1, AP3B1, PCGF6, FBXL5, COL9A2, DPYSL2, PIGU, ANXA1, PARD6B, HNRNPK, PSENEN, PHKG2, HLA-DRB3, BUB1B, KAT14, KRT3, MAP10, GTF3C2, LDB1, COL14A1,
CASP8, ATF4, ALX1, CHRNA1, RAD9B, KIFAP3, KRTAP26-1, HAUS1, NDUFS8, IL6, ERCC8, HBM, AP2S1, KRTAP5-9, GNAQ, KIF5B, RPAP2, TCP1, H2BW1, SEC24A, NFATC4, SPDL1, TEAD3, FANCE, KCNQ1,
DNAH1, KCNH4, ORC1, SCAP, GCM1, MAP2K2, CKAP5, EED, KCNJ11, MIS12, PRKAG2, KMT2B, CSPP1, COL11A2, CYFIP1, SUMO3, HNF1B, KCNK2, AP2A1, ATP12A, PSME4, PEX3, PIGP, NFATC1, PRKAA1,
LOX, POLR3D, MED18, DPY30, TOP2B, SGCD, PROP1, CLIP2, ATP6V1C2, CHRNA2, CUL3, RAPGEF3, PRR5L, DLG4, NOP14, SPAG5, DNAH8, CCT8, OGDH, SIX1, KLHL7, FANCF, GJA10, KCNA2, GATC,
IFFO1, TERT, CLIC2, MYL9, PPP2R5E, CISD2, ABRAXAS2, TP73, PDE4D, SGCB, GNG7, MAU2, CLPX, ITGAD, EAF2, UTP15, CIRSR, KRT28, HYAL2, CDC27, SUN2, INSIG1, KIFC3, AP3M1, HMGA1,
KCNH2, TMEM216, GNAT1, POLR2G, LAMC1, RILP, H2AC20, FTH1, RPA4, FMN1, BOD1L2, KCNN4, RAMP1, PSMF1, FKRP, TULP3, PRKAR2B, PARD6A, KLHL42, DDX19A, H1-4, CAD, KCNK4, NDUFB5, MEIS1,
SFTPA1, DSP, CEP170B, CACNA2D1, NCAPD2, NEK6, GPD1L, WDR36, MLLT3, PBX1, RTF1, STRN3, USP33, ATP6V1C1, PAN2, PTF1A, TSLIG1, GJD2, GNG4, CACNA1I, CTTN, POLE3, PTPRB, TUBGCP2, PSMB1,
SEPTIN6, FAF1, SMAD4, INTS10, SLC27A5, ATG5, SHROOM2, KRTAP10-10, TBCC, H2BC5, ATP5F1C, PRPS2, KRTAP13-4, KRTAP5-7, UBE3A, MNAT1, RAD51C, CAMK2B, PLEKHA2, PHF12, HCFC1, ADCY2, P2RX3, KCNAB1, NOXO1,
ITGB3, CACNA2D3, ATP6V0B, PXN, POLR2L, KIF14, NRIP1, PITX1, VPS16, TADA1, PHB2, OGDHL, ATP5MJ, WWOX, KCNJ5, CORO2A, CNOT10, ACTR2, HBD, UQCRFS1, NUP210, STAU2, NPNT, ACVR1B, GRIN3B,
TAF7, KCTD10, CDC20, DCTN3, ZDHHC9, RXRA, NEIL2, NAPA, HSP90AB1, PRR5, CLPP, CHAF1A, MYO1D, RAD23A, FSD1, PLRG1, DSN1, DCTN2, MYO9A, LAT, POM121, C6, EIF3C, TPT1, SRC,
KATNAL1, MGA, ACTR8, RPL13A, EIF3J, EXOSC8, HBB, CAV3, RASSF5, ENG, ERCC6, ADD2, EIF3H, USP51, ARHGAP6, GSTP1, INTS4, CD247, DNHD1, ARL6IP1, COL16A1, DLST, CHMP7, FH, ITPR1,
XRCC3, TRIM27, SNRPE, NDUFA10, KRT75, GJB6, ATP5MK, TUBB3, PSME3, NDUFB2, CASP9, SNUPN, CAPN3, EIF4A1, KIF4A, JUN, TP53BP1, QRSL1, DNM1L, TRPC4, AIF1L, SIN3A, LRP6, CSNK2B, IPO4,
U2AF2, PUS1, SINHCAF, EIF5A2, GGA3, SCTR, GANAB, SEH1L, RPA3, IL4R, ATP1A3, KRT6A, HDAC6, IKBKG, HAUS6, NT5DC3, CACUL1, NFYC, PSMA1, SIRT7, RGS6, KCNH1, MPHOSPH10, TSEN34, ODAD1,
CACNA1G, SMAD7, ELL3, SUPT7L, GSK3A, CAPZA3, FBXO44, THOC6, KCND1, PAK1, MYL3, NCAPD3, P4HA2, RYR2, MT-CO1, TMEM214, MYBPC1, PCNT, EMC8, ATP6V1B1, BLOC1S5, COPS2, TUBGCP4, CDC42, MYL12B,
E2F2, ABCA7, KRTAP1-1, RAD9A, ATP5F1A, DCX, BFSP2, PPP3CB, RAC2, LAMB3, IFT22, GTF3C1, KLHL20, EGFR, HLA-DQA2, PDSS2, OSGEPL1, STON2, KLC4, TRIM54, CD34, PEX5, PES1, SKA1, COLEC10,
MTF2, SESTD1, CNOT1, SHROOM3, DNAJA3, PSMC3, HBG1, KMT2A, KLC2, THOC1, HAUS4, CEP57, GPS1, MAP6, MID1IP1, ANKRD26, SPTB, ANAPC10, H4C7, STUB1, CHRNA3, PSMD8, PPP4R1, NDUFA5, H1-10,
COL4A5, JUP, TEAD2, SCN2A, TMED3, CHRNB2, GJB1, POLR1D, GNGT2, PGGT1B, KIFC1, PMS2, GPR20, CHD8, GPR101, KRTAP5-6, PHF10, DYNC2H1, SNTB1, ORMDL3, RPRD1B, ASCL3, TIMM9, BBS9, SEC31A,
MSX1, IGF1R, KMT2C, EZH2, TAF1B, POLB, FCN1, PDIA6, MYO18A, CDK5R2, SREBF2, RHOU, BFSP1, TAP2, GATA6, VLDLR, PPP1CC, MEAF6, UBE4B, NDUFA11, GTF2E2, GPN3, SNX3, CHAMP1, EAF1,
CDC45, MMS19, NTRK3, KRTAP17-1, CASP14, FBXO10, CHM, MAGT1, CLIC3, SP100, SAP18, SMARCD1, COL12A1, POLR3A, IMP4, C5, ATP23, ATF1, DYNLRB1, CCDC8, MYL6B, COG8, GAS7, PSMA7, DCAF12,
GTF2A2, IFT54, MAPT, CHRAC1, ACTN2, TERF2IP, IFT57, E2F6, NDUFS3, PURA, KANSL1, NUDT21, R3HCC1L, PPP1CA, CBX4, GLUL, ADCYAP1R1, NTRK2, PRKAR1A, HELB, TTF2, ZWILCH, BLOC1S3, ACTL7A, SRPRB,
SCN1B, NDUFA12, KRT33B, KHDRBS1, HLA-DRB1, SNF8, DCTN6, OTULIN, KIF2C, KNL1, RBCK1, SRP9, PPP1R9B, MCM5, EIF2B2, CACNG1, ALB, FXYD1, RCOR2, KCNQ4, ALK, COL22A1, FOS, SDHC, STX12,
MYO5A, COL24A1, H1-5, CATSPER2, SHARPIN, TFDP2, BAK1, PGM5, KRT79, GRIA1, ELP4, VTN, MCMBP, TBP, AHI1, CPLX2, CCP110, TNFAIP1, SNX4, LAMTOR5, NUP43, KLHL41, WDR12, RCHY1, KCND3,
KAT6A, ENTR1, DACT1, VAMP1, KAT2B, COPZ2, TNP1, TRPC5, AJUBA, NFYB, OSTC, NPAS2, KRT80, RNF168, SKP1, RAB10, SMAD9, DNAJC13, AP5B1, KCNMB2, EMILIN1, EEA1, DDOST, ETS1, TRPV4,
VPS53, MED27, PLN, ABCF2, RNF20, KPNB1, RB1, KIF24, NDUFB8, HEATR1, DNM2, EIF2B1, GNA12, CYCS, SHOC2, SDHB, MYH14, FLOT1, GJD3, NAT9, KRTAP20-1, WASHC2C, COPS5, H2AX, FBXO31,
INTS6, SEC61B, KRTAP4-3, SCX, ELP3, MCM8, MAP7D3, ASPM, EML2, RPN1, DDR1, CENPV, EPB41L2, KIF18B, BBS4, GCK, AIMP1, SNRPD1, KCNA4, HIGD1A, SPRY2, TUBAL3, PPARGC1A, TBL3, VCL,
CCND1, DDX39B, WTAP, CD8B, LIN52, EIF4E3, ASB4, THBS1, TTYH3, FIP1L1, TFAP4
